Organism: Homo sapiens
Source: miEAA, miRTarBase mature

microRNAs (78):
- hsa-miR-1-3p
- hsa-miR-124-3p
- hsa-miR-1249-5p
- hsa-miR-127-5p
- hsa-miR-1321
- hsa-miR-138-1-3p
- hsa-miR-146b-3p
- hsa-miR-149-3p
- hsa-miR-15a-5p
- hsa-miR-15b-5p
- hsa-miR-16-5p
- hsa-miR-186-5p
- hsa-miR-195-5p
- hsa-miR-222-3p
- hsa-miR-29a-3p
- hsa-miR-29b-3p
- hsa-miR-29c-3p
- hsa-miR-3064-3p
- hsa-miR-30a-5p
- hsa-miR-30b-5p
- hsa-miR-30c-5p
- hsa-miR-30d-5p
- hsa-miR-30e-5p
- hsa-miR-3121-3p
- hsa-miR-3148
- hsa-miR-3157-3p
- hsa-miR-3173-5p
- hsa-miR-329-3p
- hsa-miR-362-3p
- hsa-miR-377-3p
- hsa-miR-424-5p
- hsa-miR-4317
- hsa-miR-4510
- hsa-miR-4514
- hsa-miR-4524a-5p
- hsa-miR-4524b-5p
- hsa-miR-4635
- hsa-miR-4692
- hsa-miR-4715-3p
- hsa-miR-4719
- hsa-miR-4722-5p
- hsa-miR-4728-5p
- hsa-miR-4733-3p
- hsa-miR-4739
- hsa-miR-4756-5p
- hsa-miR-4779
- hsa-miR-4803
- hsa-miR-497-5p
- hsa-miR-5003-3p
- hsa-miR-5003-5p
- hsa-miR-503-5p
- hsa-miR-545-3p
- hsa-miR-548c-3p
- hsa-miR-584-3p
- hsa-miR-6127
- hsa-miR-6129
- hsa-miR-6130
- hsa-miR-6133
- hsa-miR-646
- hsa-miR-6768-5p
- hsa-miR-6785-5p
- hsa-miR-6797-5p
- hsa-miR-6799-3p
- hsa-miR-6804-5p
- hsa-miR-6808-5p
- hsa-miR-6812-3p
- hsa-miR-6838-5p
- hsa-miR-6883-5p
- hsa-miR-6893-5p
- hsa-miR-7843-3p
- hsa-miR-7976
- hsa-miR-8064
- hsa-miR-8485
- hsa-miR-874-3p
- hsa-miR-885-3p
- hsa-miR-92a-3p
- hsa-miR-934
- hsa-miR-940

microRNA set: CBX2
